Organism: Homo sapiens
Source: HGNC gene groups

Members (5):
- BRAF (B-Raf proto-oncogene, serine/threonine kinase)
- ARAF (A-Raf proto-oncogene, serine/threonine kinase)
- RAF1 (Raf-1 proto-oncogene, serine/threonine kinase)
- KSR1 (kinase suppressor of ras 1)
- KSR2 (kinase suppressor of ras 2)

Gene group: RAF family
This family includes the RAF kinases and the KSR scaffold proteins. All of the genes are related by homology but the KSR genes are 'pseudokinases' and have no kinase function. References: PMID:25907612.
Identifier: HGNC group 1157
Parent terms: subgroup of TKL kinase families
